Organism: Homo sapiens
Source: miEAA, miRPathDB Reactome mature

microRNAs (8):
- hsa-miR-139-5p
- hsa-miR-22-3p
- hsa-miR-223-3p
- hsa-miR-4471
- hsa-miR-6750-5p
- hsa-miR-6757-5p
- hsa-miR-6822-5p
- hsa-miR-8059

microRNA set: BMAL1:CLOCKNPAS2 activates circadian gene expression
